Gene list: Congenital cystic eye
Species: Homo sapiens
Database: Enrichr library Rare Diseases AutoRIF ARCHS4 Predictions
Set type: genes associated with a disease
Resource: https://amp.pharm.mssm.edu/geneshot/

Genes (200):
ACOT11, ADAMTSL3, ADGB, AGBL2, AGO3, AK7, AP002962.1, ARHGAP28, ARMC3, ASB3, ASPA, ASTN2, ATP9B, C2orf81, C4orf36, CC2D2A, CCDC122, CCDC125, CCDC146, CCDC169, CCDC30, CCDC40, CDHR3, CDHR4, CDKL5,
CEP126, CFAP206, CFAP221, CFAP263, CFAP43, CFAP46, CFAP52, CFAP54, CFAP65, CFAP69, CFAP70, CFAP74, CFAP91, CHD7, CHST6, CIBAR2, CIMAP3, CLN5, CLXN, CSPG4P12, CSTPP1, CYB5R5, DCDC1, DNAAF1, DNAH10,
DNAH11, DNAH12, DNAH2, DNAH3, DNAH6, DNAH7, DNAH9, DNAI1, DNAL1, DNALI1, DPY19L2P2, DRAXIN, DRC1, DRC3, DRC8, DRC9, EFCAB12, EFCAB6, EFHC1, EPB41L4A, EPPIN, FAM221A, FAM227A, FAM228B, FAM241A,
FAM47E, FAM81B, FANK1, FBXL2, FBXO15, FGF13, FHAD1, FRK, FSIP2, FTO, FZD3, GNRHR2, GPR137C, GSTO2, HNRNPA1P54, HOATZ, HTN1, HYDIN, IFT172, IFT22, IFT38, IFT81, INTU, KCNV1, KIAA1328,
KIAA2012, LHFPL5, LRRC74B, LRRIQ1, LRTOMT, MBD5, MCF2L2, MIPOL1, MORN3, MPV17L, MYCBPAP, MYEF2, NEDD4, NEK10, NOPCHAP1, NPHP1, NWD1, NXNL2, ODAD1, ODF2L, OLA1P3, OPHN1, ORC4, PAAF1, PCDHA4,
PCM1, PGM5P2, PHIP, PLEKHA5, PPIL6, RABL2A, RFX3, RP11-124L9.2, RP11-307A17.2, RP11-455G16.1, RPAP2, RPS6KA5, RSPH1, RSPH10B, RSPH10B2, RSPH4A, SANBR, SAXO2, SBF2, SCRG1, SHISA9, SLC35E3, SLC4A8, SNTN, SPAG16,
SPAG17, SPAG6, SPATA17, SPATA6, SPATA6L, SPEF2, SRGAP3, STARD9, STK33, TCTN1, TCTN2, TEKT1, TEKT2, TEX9, TIGD1, TMEM212, TMEM231, TMEM232, TMEM67, TOGARAM2, TPPP3, TSPAN19, TTLL9, UGGT2, VWA3B,
WDPCP, WDR19, WDR93, WTIP, XRCC2, ZBBX, ZBTB8A, ZBTB8B, ZC3H11D, ZDHHC15, ZMYND10, ZNF273, ZNF37A, ZNF37BP, ZNF382, ZNF445, ZNF471, ZNF519, ZNF621, ZNF670-ZNF695, ZNF713, ZNF793, ZNF8, ZNF891, ZSCAN30
